# HP_PULMONARY_INTERSTITIAL_LYMPHOCYTE_INFILTRATION

Organism: Homo sapiens
Source: MSigDB 2026.2.Hs, Human Phenotype Ontology

Pulmonary interstitial lymphocyte infiltration. Abnormal accumulation of lymphocytes in the interstitium of the lung. []

Members (6):
- STAT5B (signal transducer and activator of transcription 5B)
- IL2RA (interleukin 2 receptor subunit alpha)
- TRAF3 (TNF receptor associated factor 3)
- HLA-DPB1 (major histocompatibility complex, class II, DP beta 1)
- IL2RB (interleukin 2 receptor subunit beta)
- ITPR3 (inositol 1,4,5-trisphosphate receptor type 3)

Exact source: HP:0033582
